Phenotype: chemical compound accumulation: absent ((3beta,5alpha)-ergosta-8,22-dien-3-ol)
Species: Saccharomyces cerevisiae S288C
Database: Saccharomyces Genome Database phenotype annotations
Parent terms: is a chemical compound accumulation: absent

Genes whose perturbation gives this phenotype (1):
- ERG6 (sterol 24-C-methyltransferase): null, classical genetics PMID:2677674
